Organism: Sus scrofa
Source: Gene Ontology annotations
Aspect: molecular function
Evidence codes: IBA biological aspect of ancestor; IEA electronic annotation

Genes annotated directly (1):
- SDCBP: enables, IBA

Genes annotated directly: enables, IEA (4):
- TNC (tenascin C)
- GPNMB (glycoprotein nmb)
- HPSE (heparanase)
- CHRD (chordin)

GO term: syndecan binding
Binding to syndecan, an integral membrane proteoglycan (250-300 kDa) associated largely with epithelial cells.
Identifier: GO:0045545
Parent terms: is a proteoglycan binding
